Organism: Mus musculus
Source: TFLink, small-scale evidence

Targets (1):
- Lgals4 (lectin, galactose binding, soluble 4): inferred by curator [TRRUST]; PMID 11390640, 29087512

Transcription factor: Phf12 (PHD finger protein 12)
